# DNA strand elongation (GO:0022616)

Organism: Saccharomyces cerevisiae
Source: YeastEnrichr library GO Biological Process 2018
Set type: genes annotated to a Gene Ontology biological process

Genes (13):
MRE11, POL31, MCM4, TOP1, SAE2, MCM6, MCM10, MCM7, SGS1, MCM2, EXO1, MCM3, TOP2
